RNASE2 (Homo sapiens): relations recorded in curated interaction databases

RNASE2 interacts with ABCE1 (HPRD) [PMID 12578357]; DLG2 (IntAct/BioGRID) [PMID 32296183]; HNF4A (BIND) [PMID 14988562]; PCP2 (IntAct/BioGRID) [PMID 28514442]; RNH1 (BIND/IntAct) [PMID 15755456]; YWHAQ (BioGRID) [PMID 15161933].